# MP_DOUBLE_OUTLET_RIGHT_VENTRICLE_WITH_ATRIOVENTRICULAR_SEPTAL_DEFECT

Organism: Mus musculus
Source: MSigDB 2026.2.Mm, Mammalian Phenotype Ontology

a form of DORV in which there is also a complete atrioventricular canal

Members (20):
Adamts6, Ap2b1, Cc2d2a, Ccdc39, Daw1, Dnaaf4, Dnah5, Evl, Foxh1, Ift27, Ift74, Mapk7, Mmp21, Myh10, Pcsk5, Pigv, Pitx2, Qrich1, Sh3pxd2a, Slit3

Exact source: MP:0011667
